# positive regulation of myelination (GO:0031643)

Organism: Rattus norvegicus
Source: miEAA, GO Annotations indirect mature

microRNAs (4):
rno-miR-1-3p rno-miR-206-3p rno-miR-320-3p rno-miR-450a-5p
